Organism: Homo sapiens
Source: Comparative Toxicogenomics Database

Marker or mechanism genes (17):
- CCL5 (C-C motif chemokine ligand 5): PMID 21227906
- C1S (complement C1s): PMID 11390518
- IL6 (interleukin 6): PMID 21227906
- LEP (leptin): PMID 21227906
- IL2 (interleukin 2): PMID 21227906
- IFNG (interferon gamma): PMID 21227906
- IL9 (interleukin 9): PMID 21227906
- TGFB1 (transforming growth factor beta 1): PMID 21227906
- IL5 (interleukin 5): PMID 21227906
- IL18 (interleukin 18): PMID 21227906
- ALDOB (aldolase, fructose-bisphosphate B): PMID 16115720
- IL4 (interleukin 4): PMID 21227906
- CXCL1 (C-X-C motif chemokine ligand 1): PMID 21227906
- IL13 (interleukin 13): PMID 21227906
- IL10 (interleukin 10): PMID 21227906
- IL22 (interleukin 22): PMID 21227906
- CCL2 (C-C motif chemokine ligand 2): PMID 21227906

Disease: Hepatitis, Autoimmune
Identifier: MESH:D019693
